# PMC2855687__F1

Organism: Homo sapiens
Source: Harmonizome dataset PFOCR Pathway Figure Associations 2024
Set type: pathway
Association: protein-pathway associations extracted from figures in published literature
Measurement: association by literature curation

The kynurenine pathway with relevant regulatory components, summarizing gene expression and metabolite changes previously identified for schizophrenia in the frontal and anterior cingulate cortex (Pathway Figure Optical Character Recognition, )

Genes (8):
- QPRT (quinolinate phosphoribosyltransferase)
- TDO2 (tryptophan 2,3-dioxygenase)
- KMO (kynurenine 3-monooxygenase)
- KYNU (kynureninase)
- MC5R (melanocortin 5 receptor)
- HAAO (3-hydroxyanthranilate 3,4-dioxygenase)
- ACMSD (aminocarboxymuconate semialdehyde decarboxylase)
- MCHR1 (melanin concentrating hormone receptor 1)

Study: PMC2855687
Link: https://pfocr.wikipathways.org/figures/PMC2855687__F1.html
